Organism: Mus musculus
Source: Alliance of Genome Resources curated wild-type expression
Aspect: anatomical structure

Genes expressed here (1):
- Zfp354c (zinc finger protein 354C): (TS24, immunohistochemistry) PMID:12070276

Structure: T10 rib
Identifier: EMAPA:19538
Parent terms: is a rib
